Fos (Fos proto-oncogene, AP-1 transcription factor subunit) (part 3 of 4)
Mus musculus, TFLink, small- and large-scale evidence

Targets, continued:
Setd7, Nup37, Fam168b, Usp48, Prepl, Comp, Tnrc6c, Pygl, Zfas1, Tlk2, Hic2, Prpf4b, Mboat1, Gorasp2, Ltbr, Igfbp4, Gja3, Psmg2, Ly6g6e, Sema4d, Cd28, Numb, Zfp696, Upp1, Lsm5,
Angel2, Prkn, Rplp0, Gask1b, Brca1, Cdc20, Slc7a8, Nub1, Cd200r1, Prrc2a, Wif1, Eif1ad, Taf1a, Adra1a, Kat8, Etnk1, Hmox2, Nsmaf, Cracd, Tmub2, Ago3, Tubgcp4, Pcsk2, Fut7, Gmip,
Ei24, Trappc12, Dgki, Arhgap8, Bmpr1b, Csrp1, Camsap1, Dennd4a, Prickle4, Ireb2, Tut7, Gtf2a2, BC051142, Slc2a4, Arl3, Rxylt1, Fem1b, 4933430I17Rik, Hells, Ldah, Lcn5, Eif2ak3, Kank4, Isg20l2, Utp4,
Capzb, Dnase1l1, Mxd4, Pusl1, Cgref1, Gm10300, Ciao3, Zscan2, Gtf2e2, Ubap2l, Elac1, Anapc10, Shc3, Wdfy1, Traj34, Cpeb1, Arsk, Asb7, Ahi1, Ubqln2, Cacna1b, Corin, Golga1, Kifc3, Tsen2,
Fndc1, Zfp551, Sigmar1, Or52b3, Batf2, Dlgap5, Slc2a8, Tet3, Zswim9, Atp5me, Krtap1-5, Tmem63c, Gm11168, Raver1, Adra1d, Cth, Ctrc, Gpr158, Pet100, Trmt9b, Zfp709, Slc29a2, Jun, Fam216a, Plpp6,
Zfp583, Prss16, Ccne2, Rraga, Lgals9, Pfkp, Uqcc2, Vps13b, Cabyr, BC035044, Cpeb3, Tmco2, Stx8, Scgb1c1, Snx10, Elmo1, Slc35f1, Ocrl, Slc16a5, Cracr2a, Smim33, Scrn3, Zyx, Kif19a, Metap1,
Chsy1, Ranbp1, Esrp1, Prps2, Ppib, Polr1e, Il31, Tmem238, Cd84, Zpld2, Mpi, Zranb3, Prpsap1, Pramel1, Tmtc3, Pspc1, Pigp, Siglec5, Derl2, Cct4, Arhgef39, Atp6v1g2, Rab44, Mbd3, Zfp113,
Mtg1, Tent5d, Lrrc10b, Snx21, Lsm10, Cpt2, Gpc6, Mcph1, Ksr1, Rab38, Bpnt1, R3hcc1, Ryr1, Tshz1, Sulf1, Zfp961, Nthl1, Zhx2, Slc33a1, Mettl27, Hps4, Fitm2, Nt5c3b, Sf3a2, Rhbdf2,
Fndc4, Rgs12, Cdt1, Gm20547, Mocs3, Coprs, Cd200r4, Gbp6, Spef2, Lyz2, Lims1, Smpd5, Vwa5a, Sp1, Pnpla8, Klhl22, Pcgf2, Zbtb4, Abhd16a, Dipk1b, Zfyve1, Fam162a, C4bp, Dnai3, Gm43302,
Drg1, Aamdc, Ap1ar, Nipsnap3b, Htr2b, Lrriq3, Mamstr, Mcoln2, Fus, Naga, Slc26a4, Trim2, Cetn3, Gjc2, Chst11, Ntan1, Pde7a, Catspere2, Sec23ip, Usp11, Cux1, Ralgps2, Kcna3, Klhl36, Jmy,
Tsku, Dcaf10, Cdh12, Pacs2, Cyp2u1, Espn, Npdc1, Smarcd1, Adgrb2, 1810062G17Rik, Ehd1, Osbpl5, Zfp526, Zfp560, Gart, Tiam1, Hexim1, Psmd1, Tef, Gm5444, Bdp1, Slc22a5, Gls2, Heyl, Zc3hav1l,
Zfp318, Smad1, Frmpd1, Ctc1, Slc25a51, Lypd6, Tesk2, Atp6v0a2, Zfp772, Tns3, Tubgcp3, Phldb3, Pck2, Cox6c, Klc2, Pheta2, Hspa4l, Fcna, Irf9, Dcp1b, Ndc80, Serpina3g, Aknad1, Gabarapl1, H2bc21,
Rgl3, Cerkl, Rimbp2, Srcap, Tmem60, Faf1, Cyb5rl, Plxdc2, Pdzd7, Dynll1, Lrrfip1, Zfp182, Col1a1, Mis18bp1, Egln1, Eef1akmt1, Cbr3, Dek, Fcgr3, Mras, Ankrd16, Slc68a2, Rnf213, Flna, Rsph9,
Cmtm7, Aqp7, Rapgef6, Bud13, Hacd4, Zfp532, Zhx3, Rbm22, Tmem82, Tshz3, Cdc20b, Bsn, Dnhd1, Creb1, Grp, Ppp2r5c, Slc6a6, Cd9, Tm2d1, Megf9, Acp1, Chfr, Thop1, Mrpl34, Nlgn1,
Or5aq1, Arglu1, Emp3, Lamc2, Cops6, Vhl, Zp1, Gdpd1, Mier2, Mphosph6, Ddx59, Gm28778, Gm20422, Pgbd5, Cebpzos, Gpr18, Il19, Gmps, Gm16223, Cped1, Nelfcd, Dhps, Pus7l, Zfp777, Lrp2bp,
Tnfrsf13b, Rnase2a, Ythdc2, Lyst, Slc14a1, Lima1, Ddhd2, Ssna1, Zfp61, Fam241a, Spsb2, Mpc2, Rnf214, Samd14, Bltp3b, H1f10, Tpp1, Fetub, Srprb, Dhrs3, Gm10181, B430305J03Rik, Csnk1e, Ptpru, Dmac2l,
Frem2, Kctd21, Gmnn, Krtap4-16, Fyb1, Rasef, Zswim1, Rtn4, Ndufaf5, Nhp2, Aasdhppt, Jagn1, Tiam2, Esrp2, Slc5a6, Srebf2, Zfat, Mycbp, C5ar1, Ccni, Ralgps1, Cnr1, Klre1, Erich2, Vstm2a,
Psph, Zc3h14, Gal, Timm10, Qpctl, Slx1b, Sco1, Cox18, Dut, Gpr132, Trim12c, Prmt3, Rnf19a, D8Ertd738e, Dpf2, Ccpg1, Col6a4, Wnt11, Stip1, Ror2, Rnft1, Arhgap17, Megf8, Eef1e1, Nt5c1a,
A430033K04Rik, Or4c116, Or8d23, Mpzl2, Mx2, Erich6, Rusc2, Trmt2b, Matk, Magoh, Ralgapa1, Fam72a, Mc1r, Zfp811, Dennd1a, Cdkl4, Kyat1, Pfdn6, Vill, Calcrl, Eif4g3, Abr, Rap2c, Pars2, Unc50,
Ndufv1, Sp3, Brd7, Srrt, Acox3, Ube2g2, Srp9, Emc10, Htra1, Orm3, Tyw3, Scaf8, Otud4, Samd15, Or10g1b, Ptrh1, Vwa3b, Gm9961, Jcad, Vps35l, Gm42957, Pebp1, Banp, Capn5, Fn3krp,
Araf, Rpl37, Cyp2s1, Zbtb18, B3gnt3, Slc52a2, Tgfbrap1, Atg4b, Errfi1, Gpr183, Epha4, Zkscan16, Alpk1, Pex5, Naa12, Lman1, Commd7, Sec63, Osbpl9, Bmpr1a, Abcb7, Spg7, Slc37a4, Gas2, Ercc6,
Atf5, Zswim2, Mul1, Plxnc1, Copg1, Grk6, Fancf, Bccip, Cobll1, Rpp25l, Diaph3, Skic2, Akr1c13, Tada1, Defb30, Topbp1, Tyro3, Chchd3, Thbs3, Lars1, Tma7, Mcoln1, Rabl2, Svil, Mageb3,
Smim7, Rgs18, Fastkd3, Zfp617, Inpp5d, Gpr137c, Cog6, Syt13, Mrps26, Upf1, Man1a, Rchy1, Otud3, Rad23a, Kcnk13, Maml3, Ms4a14, Ap4e1, Rps27l, Ttf1, Cdk5rap2, Crybb3, Igfbp6, Gata1, Pdia3,
Parn, Mrpl45, Ism1, Rab11fip5, Smoc1, Rnf168, Pwwp2b, Dync1li2, Sim1, Msrb1, Megf10, Gpr151, Bhlhe41, Ggta1, Prrc2c, Gtf2e1, Snrnp35, Dgke, Bclaf1, Tssk3, Krabd3, Slc29a4, 3110070M22Rik, Nme6, Dntt,
Tmem42, Hook1, Parp8, Coq6, Supt7l, Prdx6, Pkd2, Nubp1, Cdc40, Trnt1, Nceh1, Scyl3, Clu, Chchd5, Dpcd, Birc3, Cers1, Snx32, Trib1, Cd276, Med20, Pde3b, Atf1, Polr2d, Ppp4r4,
4930558K02Rik, Fhl1, Fbxo46, Sh3tc2, Trpm8, Sema3c, Lbp, Map3k9, Mettl25b, Ifit1, Sult2b1, Fbxl5, Or11a4, Dhodh, Cd180, Sema4b, Agbl3, Fcf1, Crip1, Ddx25, Usp5, Ssbp4, Mab21l3, Rgp1, Fbxo48,
Xpo1, Kbtbd3, Fgd3, Gm3625, Blm, Dynlt2b, Frg1, Tfdp1, Ddah1, Armh3, Lgi4, Ipcef1, Efnb2, Il27, Dhx35, Nadk2, Khdrbs2, Clcn2, Notch4, Hmgcr, Nat2, Efl1, Rarres1, Flt3l, Cadm3,
Lrrtm2, Septin11, As3mt, Huwe1, Or8w1, Knl1, Pigs, Ldaf1, Stambp, Smim18, H2-Ob, Pilra, Ero1b, Mrpl20, Ark2c, Tlr2, Zfp40, St13, Pfkfb1, Rnf4, Gpd1l, Fbxl15, Eef1d, Ano7, Calr3,
Nsd2, C3, Rngtt, Sox17, Phf13, Tspan33, Plcb2, Ndfip2, Plxnd1, Ttll11, Bckdhb, Ark2n, Tcea1, Zfp451, Nek3, Tfb1m, Sft2d2, Trnp1, Mfsd1, Prr14l, Tbx5, Gpr68, Phkb, Suv39h2, Zmym4,
Arfgap1, Acsl1, Ano2, Cflar, Smdt1, Ptpn2, Zfand1, Map3k8, Foxr2, Rack1, Exoc5, Prss32, Klri2, Zkscan3, Trappc9, Alad, Rps12, Ggt7, Ski, Ube2j2, Zmiz1, Spsb4, Oas1a, Arhgap21, Nsrp1,
Slc25a36, Mmp1b, Zfp12, Rdh5, Gm5468, C2, Sarm1, Sacs, Klf15, Cd300c, Wdr41, Nae1, Coro1a, Nipsnap2, Mtus1, Rfc3, Myl12b, Clp1, Ecd, Zkscan1, Tent5b, Zgpat, Mmp7, Idh3g, Ivns1abp,
Art3, Map1lc3b, Nfatc3, Hoxd1, Pvr, Slfn5, Vps8, BC048507, Mospd2, Ifrd2, Elac2, Luc7l, Rpl24, Slc25a26, Clec4e, Clstn3, Rexo4, Pik3cg, Gemin2, Rnf115, Pdcd4, Klra17, Psen1, Ap3m1, Pofut4,
Ykt6, Sars2, N4bp2l1, Suclg2, Relb, Fezf2, Abhd12, Sphk2, Cd244a, Vti1b, Gm13090, Hmbs, Ppp6c, Pten, Pwp2, Ppef2, Rad21, Commd9, Nme1, Samsn1, Meis2, P2ry2, Igsf11, Nanos1, Ufd1,
Gimap8, Zkscan14, Fem1c, BC049762, Rab4a, Gba2, Cdc42se2, Tbc1d10a, Mtcp1, Cd164l2, Hacd3, Ets2, Kif18a, Desi1, Nova1, 2700049A03Rik, B9d1, Tsc2, Comtd1, Atp1b3, Plekho1, 4933424G06Rik, Rela, Agxt, Nrxn1,
Cxcl17, Mfng, B3galnt2, Dock3, Zbtb49, Lyzl6, Zfp790, Pabir2, Trp53rkb, Commd5, Ell2, Gopc, Tdg, Pofut1, Rpl12, Slc60a2b, Marchf9, Zbtb8a, Dhx29, Cyb5d1, Rps8, Sema3a, Tdrp, Slfn8, Zmynd8,
Edn1, Naxe, Lpin2, Mplkip, Plekhf2, Slc39a8, St18, Gramd2b, Tppp3, Acsf2, Lcmt2, Ptbp1, Ankrd54, Ndufs5, Pax6, St7, Vdac1, S1pr2, Usf3, Aoc1, Fkbp2, Dctn3, Mlip, Micall1, Fam120b,
Rtl1, Rhd, Mterf2, Tasor, Cep55, Ncor2, Klra3, Zfyve9, Utp20, Prss46, Glod4, Ccdc167, Evi2b, Rab22a, Cst3, Agbl5, Tcte2, Apool, Myadml2, Tha1, Cntf, Ccdc28b, Ppp1r3b, Kank3, Echs1,
Ndufa11, Alg11, Sppl3, Rgs9bp, Pnisr, Parp16, Itfg2, Gm11096, Dnaaf10, Tmem51, Alg5, Erg28, Fam184a, Ccdc171, Ackr5, Gadd45b, Rasgrf1, Mtap, Pon3, Pmaip1, Xntrpc, Ankrd35, Stpg2, Usp43, Kifap3,
Brsk2, Nin, Kdelr1, Vmn1r25, Dlx6, Trim9, Fgfr1, Snrnp27, Prkcsh, Timmdc1, Zmat5, Cct2, Cpm, Hoxa9, Rap1gap, Cdk7, Glul, Unc93b1, Inka2, Tnfrsf25, Trav12-2, Ccdc73, Tmeff2, Cyp2d40, Traip,
Gtf2f2, Ovca2, Dync2i1, Etv1, Lca5, Papln, B4galt3, Mccc1, Pnrc1, Zfp69, Gpr3, Fcho2, Pskh1, Cdc6, Fubp1, Dio2, Snta1, Ate1, Rps6ka4, Minpp1, Traf4, Smg8, Prpf38a, Sf3b2, Jph1,
E2f4, Sh3bp5, Pycard, Uqcc1, Phf8, Fis1, Arv1, Stk40, Mtdh, Umps, Chmp2b, Slc2a12, Rab2a, Gm42669, Cryz, Eif3m, Elovl4, Ca4, Cdk4, Blzf1, Camk1g, Klhl6, Fbxo25, S100a4, Mrpl58,
Cnot6l, Smad2, Zfp947, Ints10, Anapc2, Ddx39a, Pomc, Cox15, Rab43, Cept1, Zbtb7b, Wipf1, Impa2, Cxcr2, Htatip2, Abcc5, Bcl2l12, Yaf2, Tzmp1, Pard3, Agmo, Pigo, Ss18l2, Bet1l, Foxn3,
Zscan21, Zfp229, Ift88, Or2ag2b, Fbxw11, Hectd3, Cdh23, Yipf7, Gpnmb, Ribc1, Flvcr1, Anp32e, Drap1, Pmf1, Nek9, Arhgap45, Rpl38, Terf2, Ywhaz, Hmgxb4, St3gal5, Pabpc1, Slc25a11, Gtf3c4, Rcl1,
Brk1, Tmt1a, Retsat, Nlrp1a, Scamp4, Tspan1, Npas4, Tgfbi, Plscr2, Ms4a4a, C3ar1, Ackr4, Twist1, Ears2, Atp5if1, Zfp809, Efna4, Ccdc17, Myo10, Kdm4b, Gypc, Dele1, Mylk3, Igsf9b, Ift20,
Usp10, Tk1, Akip1, Map2k7, Zfp334, Trdmt1, Ankrd24, Chka, Vps25, Baalc, Slc16a6, Adam11, Ptpn12, Tepsin, Fuom, Glis3, Ttc21b, Strip2, Dph6, Cotl1, Glrx5, Rrp1b, Cfap184, Sf3b1, Cmtm6,
Fuz, Zfp1, Itpkc, Usp27x, Adh7, Shisa7, Il2rb, Snx6, Lin9, Fyco1, Tmem87a, Ccdc134, Cntd1, Ppp2r2d, Atg3, Pom121l2, Mrgbp, Nsmce4a, Cd80, Prelid3b, Sephs2, Smu1, Acot13, Ly9, Ston2,
Usp44, Ube2a, Lrrc27, Wnt2b, Tax1bp3, Lin7a, Chchd6, Fam193a, Ppm1k, Cox7c, Mdga1, Lmbr1l, Tppp, Isl1, Fam161a, Dnm3, Kdm5a, Sbsn, Slc25a4, Hoxa3, Golgb1, Atg9b, Cep295nl, Gmfg, Hectd4,
Ttc16, Acat1, Sh3rf1, Tle7, Zc3hav1, Pdgfc, Cdkn1c, Pacs1, Zfp429, Setd6, Cav3, Met, Nim1k, Gtf2ird1, Dnah2, Naaa, Prpf4, Sptlc3, Ndufa9, Cdh11, Agr3, E2f3, Aup1, Arl4c, Hbegf,
Trmt2a, Ccdc150, Dennd11, Fgd4, Zfp879, Or4c35, Ccdc116, Dach1, Tdrd5, Cpne3, Orc6, Nod2, Rmi1, Tprkb, Nr3c2, Slc25a44, Ptpn3, Txn2, Gadd45g, Rpsa, Atp13a3, Stx6, Cnnm2, Usp24, Cited2,
Garin5a, Pnn, Pum3, Yae1d1, Pkd2l2, Uty, Rev3l, Nop53, Psmd9, Pnkd, Tbx19, Wdfy3, Mmgt2, Cs, Polr2f, Cox5a, Prok2, Slc38a2, Igbp1, Brip1, Trpm2, S100a7a, Hdac5, Gck, Rita1,
Ankrd1, Jaml, Lad1, Tmem158, Yod1, Mrps30, Aig1, Gm17349, Niban1, Rsl1d1, Samd8, Ppm1m, Hspb6, Itgb2, Dusp4, A930004D18Rik, Wdr82, Lrrc63, Thoc2, Mrpl38, Swsap1, Aldoc, Spag5, Tdh, Cimip2c,
Rab19, Arrdc4, Kcnj4, Sod2, Shld1, Aplf, Cep152, Ephx2, Fpr3, F11r, Sult1b1, Acad8, Nek7, Tmem198b, Pign, Nsun2, Bsdc1, Slc3a2, Ammecr1, Chd6, Ctnna3, Mill2, Slamf6, Arl5b, Inava,
Cope, Ap3s2, Vps13d, Fbxl19, 2310009B15Rik, Rhoa, Kcnj16, Itgb1, Rc3h1, Arrdc1, Crispld2, Dlgap4, Abcc10, Lrp12, Elp3, Pptc7, Aars2, Alg8, Tph2, Lrpprc, Unc13b, Kti12, Scaf1, Arf6, Mau2,
Cstf3, Ccnt2, Nfe2l1, Wnt1, Limd2, Gm20695, Acvrl1, Zcchc7, Tnfaip3, Cd160, Dld, Rhbdl3, Lfng, Eif5b, Tmpo, Myt1l, Zmiz2, Ube2e1, Ppbp, Foxo1, Nfib, Cfap58, Gadd45a, Rpn1, Ankrd10,
Selplg, Ppp1r15a, Pdia4, Zfp729b, Klk10, Slc25a25, Plek, Tent2, Cd27, Nme3, Col27a1, Paxbp1, Rsph1, Pi15, Ccnb1, Zfp275, Fzd3, Gpatch4, Cox17, Lamtor2, Sprtn, Trp53inp2, Nuak1, Arl6ip5, Cx3cl1,
Snapc4, Tmem175, Tep1, Arhgef12, Adck1, Cwf19l2, Mmp25, Tmem141, Slc31a2, Cdc16, Arhgap19, Smim35, Syne3, E030030I06Rik, Erc1, Ndufb8, Marchf8, Or14j9, Pnma1, Serpinb9c, Zg16, Vmn1r78, Zbtb45, Rrm1, Mafb,
Mlh3, Klrb1c, H2ac12, Bend6, Mrnip, Ssbp1, Gm12353, Zfp362, Lgals2, Zfp358, Trp73, Ncoa1, Gpr88, Diaph1, Coq8a, Mad2l1, Zfp959, 4930404H24Rik, Mmp1a, Fam151b, Mtor, Higd1a, Mmp10, Taf5, Nat3,
A530016L24Rik, Morc2a, B930094E09Rik, Paqr5, Il7, Sdf2l1, Gm973, Vsir, Emc1, Dok2, Fam199x, Adss2, Tnfrsf11a, Upp2, Midn, Kif3b, Egr1, Rps13, Tmem248, Trp53, Kdm1a, Cd55, Mtnap1, Gm10754, Gm5475,
Sfmbt2, Zscan22, Med12, Tceanc, Zfp606, Cplane2, Rap2a, E130208F15Rik, Snrpf, Dnmt3l, Txnl4a, Zfp800, Iqcf1, Slc35f6, Oasl2, Plpp2, Efnb1, H2-Q7, Card11, Pqbp1, Cdc23, Thg1l, Fam149b, Rpp21, Serbp1,
Ift27, Sh3gl1, Fkbp14, Inafm2, Hip1, Gnl3l, Stk38l, Ms4a5, Npbwr1, Tmem205, Sf3a1, Cacng7, Itga2b, Dclk1, Prpf18, Tubb6, Btnl2, Vps18, Bckdha, Elp6, Xpc, Xcr1, Rmdn3, Mink1, Utp25,
Prelid3a, Tspan4, Gabrb1, Nubp2, Klk11, Smg6, Arl14ep, A630023A22Rik, Brd1, Ube2c, Rgsl1, Gnat2, Hyou1, Atp5f1d, Pitpnb, Nfkb2, Atxn2l, Tti2, Smg7, Unc119b, Tm9sf2, Zfp976, Gpat4, Me1, Mfap5,
Card19, Shc2, Rce1, Clec4b1, Muc1, Gna15, Trbv3, Atp6v0e2, Rftn1, Arl6ip6, Ist1, Cep290, Rprd1a, Crcp, Col2a1, Sptlc1, Sdcbp, Mmgt1, Ccdc146, Samd4, Ndufa6, Cndp2, Rpl27a, Alox8, Inpp5k,
Tubb2a, Tmem107, Pdzd9, Otub2, A730071L15Rik, Slc27a4, Dnttip1, Zfp830, Pbx3, Amd1, Pak6, Pold1, Tfcp2, Tex261, Ubxn7, Churc1, Prmt2, Rps18, Fam168a, Vash1, Clcn5, AY074887, Adgra1, Parva, Or12j3,
Gulp1, Psmd7, Ilkap, Zfp513, Zfp248, Rpl7, Nt5dc2, Dhx15, Snx11, Cpxm2, Tbr1, Gga3, Acsl3, Ubqln4, Vit, Efr3b, Abcb8, Sel1l2, Ptp4a3, Armc1, Rpl13, Eefsec, Smc5, Cysrt1, H2aj,
Xrcc2, Galnt11, Timm44, Polr1g, Pgm1, Prelid2, Slc27a6, Spns3, Ptp4a2, Clpb, Mapk7, Nanos2, Cstf1, Btbd19, Pag1, Mdp1, Dxo, B4galnt1, Ciao2a, Abcf2, Nfat5, Cfh, Mbd4, Pprc1, Hibch,
Cln3, Myl6, Acbd3, Arf1, Rnf207, Hspa1b, Cox19, Frat1, Lin52, Traf6, Epb41l4a, P2ry10, Zfp41, R3hdm2, Trim30b, Timcc, Chtop, Serpina3a, Cnksr3, Polr2l, Trim17, Lilra6, Tcp11l2, Ppif, Tec,
Prxl2b, Hsd17b14, Sgsm2, Castor1, Rpl30, Aurka, Nup42, Heatr4, Epo, Nars2, Snapin, Ro60, Zmym5, Uba7, Atp5mk, Gemin5, Ylpm1, Trim34b, Tmem259, Dhx40, Smarca4, Tmem43, Chd7, Arvcf, Galt,
Nme2, Osr2, Asxl1, Gm11992, Trappc2l, Cep76, Gm11175, Mtx1, Strip1, Eif2s2, Kynu, Rapgef3, Itgb5, Nudt21, Tbc1d19, Clec4d, Aco2, Mrps5, Bbof1, Pigc, Gm28041, Ccdc43, Gsk3b, Acp3, Tmem86a,
Gnrh1, Nfic, Scn4a, Denr, Dclre1a, Yeats2, Il10rb, Sf3b4, Or5d46, Nbea, Stn1, Cxcl5, Flywch2, Fkbp11, Arl1, Prmt5, Atpaf2, Prkag3, Gm10720, Tnip3, Cryl1, Pinx1, Rbm46, Retreg3, Vcl,
Ptk2, Ufc1, Gmfb, Lmo3, Marchf6, Ube2j1, Wdr36, Stk11, Spry1, Fam221b, Haus3, Anxa11, Gins4, Fam217b, Swi5, H2ax, Naglu, Pcdh15, Zdhhc21, Ucma, Phf11, Ddx54, Avil, Plcl1, Actrt3,
Phf11a, Pdgfra, Tsnaxip1, Msrb2, P2ry14, Mansc4, Cwf19l1, Hpcal4, Gab3, Chuk, Ythdc1, Nrros, Atp5pb, Ghr, Scarf2, Pex12, Ubd, Acp2, Oxsr1, Lrtm2, Asprv1, Sepsecs, Adamtsl5, Lgals7, Bcl2l11,
Pbx1, Immp2l, Dapk1, Gm49342, Xpnpep1, Rrp15, Osbpl10, Dgkh, Trim6, Clba1, H2bc7, Afg3l1, Gnl2, Paxip1, Atp8b2, Naa60, Frem1, Parvg, Lyve1, Dpm2, Uggt1, Gata3, Slc29a3, Klra5, Aim2,
Clybl, Lamtor4, Rpl10, Pxmp2, Usp4, Igsf8, Cyth1, Tspoap1, Cxcr4, Acvr2a, Sumo3, Rhod, Zranb2, Dynlrb2, Saxo2, Pdlim5, Tmem11, Slc38a9, Bcl6, Acadl, Zscan20, Plscr1, Gpcpd1, Pias1, Pgm2,
Pfdn2, Rab3b, Sec61g, Nras, Dglucy, Ebna1bp2, Tlr1, Cdk13, Card6, Dmap1, Npr1, Osbpl1a, Snupn, Tead2, Syne2, Zfp93, Msl2, Alg3, Mlxip, Rps6ka1, Ormdl2, Atad1, Slc25a33, Shc1, Zfp329,
Chd3, Herc6, Narf, Tmem222, Pafah1b1, Smarce1, Spock1, Rhov, Gtf2h5, Trim7, Hnrnph1, Cpn2, Whrn, Etaa1, Hebp1, Cdc42ep2, Ago2, Nasp, Ccdc124, Tor1aip2, Asb15, Ubl4a, Ppargc1b, Ippk, Trpm4,
Sardh, Supt5, Bnip1, Txlnb, Fgd5, Tmx1, Rnaseh1, Cttnbp2nl, Ccdc180, Cnot10, Nhlrc3, Tomm6, Mars2, Insr, Akap5, Baz2b, Ddx21, Stx7, Zbtb10, Lrrc20, P4htm, Aph1b, Vps9d1, Trpm1, Rassf8,
Tex15, Plagl1, Cdr2, Gpc1, Rad17, Nup210, Megf6, Cyren, Polg2, Or4s2b, Pbdc1, Slit1, Tarbp1, Galnt10, Dkk3, Tmc8, Ccdc40, Chmp5, St8sia4, Sharpin, Slc22a4, Pigk, Il10, Ctsd, Hoatz,
Sap30bp, Ywhah, Timm10b, Thoc7, Faap24, Mettl9, Tnpo2, Dhdh, Mtres1, Dmd, Ncbp2as2, Hif1an, Adgrl3, Pla2g2c, Mettl15, Tmem260, Lipt1, Vmn1r4, Smarcad1, Prc1, Lmtk2, Cbx2, Rnf217, Ercc8, Bbx,
L1cam, Eif1b, Apc, Snx20, Bbs1, Slc12a7, Snx9, Creb3l3, Tifab, Atp5f1e, Lemd2, Smpd3, Ankrd60, H2-DMa, Vcam1, Ell, Tmem69, Mis18a, Ppp2r1b, Ccdc85c, Arid4b, Polr3g, Srpra, Mapk8, Lars2,
Dclk2, Cbln3, Zfp975, Supt16, Upf3b, Ssc4d, Clip1, Ttc29, Fhit, Serpini1, Prune2, Bcl11a, Vrk1, Acot7, Arl9, Kctd12b, Vps37b, Tacc1, Fktn, Commd10, Rbm4b, Emp1, Tmem165, Tsg101, Fn1,
Zfp639, Flt3, Nck2, Rexo5, Calu, Ssbp3, Cd6, Fnip2, Gpbp1, Spon1, Rbpjl, Wdr62, Snip1, Arpc4, Fxyd2, Pkig, Pitpnm2, Zbtb46, Samd3, Brpf3, Eral1, Mex3c, Zc3h12c, Taf9, Fabp5,
Clk3, Tmem229b, Ncdn, Sub1, Heatr9, Cmbl, Cand2, Abcb10, Gprasp3, Abca1, Tmx3, Scarf1, Pls3, Ccar1, Oas3, Il27ra, Acvr1b, Glipr2, Arhgap4, Rtl8b, Ppp2r5d, Map2, Dnajc11, Acod1, Rmnd5a,
Ifi204, Lsm2, Qser1, Gm29094, Gpr19, Ap2s1, Ca5a, Gabra2, Agpat4, Arhgef6, Lmf2, Fbxl21, Slc15a4, Irgq, Atp6v1e1, Ints6, Ankrd13d, Ppp1r2, Magi3, Aph1c, Tpbg, Emid1, Onecut2, Thsd1, Adm2,
Ntng2, Ripor2, Aldh3a1, 2810021J22Rik, Miga2, Sp4, Lin28a, Ttll5, Gimap6, Xkr6, Rogdi, Unc45a, Rab42, Nfia, Atrip, Neurl1a, Magel2, Adtrp, Il9r, Tmem33, Tfpi2, P2rx6, Rtkn2, Rhcg, Pld4,
Rps21, Slc4a7, Pmel, Utp6, Med13, Tex14, Gatad2b, Kdg4, Thtpa, Rab9, Msrb3, Rnf146, Szrd1, Gga2, G6pc3, Adck5, Rps17, Txlna, Pus10, Fabp7, Acap3, Atxn7l3b, Ten1, Cd2bp2, Slc35f5,
Igf2bp1, Naxd, Pmpca, Isca2, Tnfsf13, Lrch3, Klhl28, Liph, Or10aa1, Gsto1, Ddx51, Ntsr2, Smpd2, Polr1f, Rhob, Ndfip1, Alg9, Stk17b, Vax2, Ccl12, Nanp, Hyls1, Eif2b2, Ing3, Npm3,
Coil, Cd34, Col23a1, Tubgcp6, Cxcl11, Kif21a, Itpripl1, Mad2l1bp, Taf10, Ift38, Zfp286, Dact1, Ntm, Tmem263, Bahd1, Clec4a4, Herc4, Osm, Srp72, Mrpl41, Tcaim, Dctd, Sirt1, Caap1, F5,
Atg12, Ahcyl2, Zfp677, Psmb1, Stk16, Zfhx2, Proser3, Ttc39c, Chid1, Ly96, Atp2a2, Lrrc8a, Uso1, Pclaf, Rad51d, Sh3d19, Hspa5, Psmc5, Spats1, Lat2, Pgap1, Btbd17, Ky, Usp40, Cyp4f18,
Cactin, Gbgt1, Csf2rb, Map4k5, Poglut2, Znhit3, Usp37, Myrf, Helz, Rnf169, Bola1, Amph, Mex3b, Gtse1, Tnr, Masp2, Cxxc4, Cd300ld3, Zc3hc1, Id4, Ccser2, Slc6a19, Stk11ip, Fam161b, Or10a49,
Garin1b, Nrbp1, Piezo1, Chmp1b2, Tmem129, H2ac4, Cideb, Cyfip1, Trib3, Tmem41b, Mrpl35, Rrad, Tedc2, Ric8b, Kdm6a, Angel1, H1f3, Tlx2, Tmem40, Rpl23a, Odf1, Fermt2, Habp2, Il1rl1, Zfp408,
Rabggtb, Shkbp1, Wdr83os, Slc67a2, Ift122, Trappc13, Got2, Pcyt1b, Fam186a, Nkd2, Rad51, Cdk2, Twsg1, Retn, Vmn1r1, Mtss2, Mybl2, Sun1, Bop1, Fgf2, Sumo2, Uba1, Elk3, Mtf2, Plaat3,
Ndufa5, Eid1, Sdha, Tnfsf8, Lhx1, Ap2m1, Ncbp3, Pole4, Susd1, Nfatc2, Tpmt, Tnfaip8l1, Tmem8b, Dohh, Il23a, Slfn2, Bscl2, Filip1l, Wwox, Armc10, Bag6, Cpne6, Ca12, Slc22a21, Layn,
Hmg20a, Fxn, Ppp4r3b, Wbp11, Cblb, Bms1, Msh6, Utp3, Odad4, Dcun1d4, Niban2, Lamp1, Prkar1a, Tcerg1, Sptbn1, Siah2, Agpat1, Atg5, Mrpl39, Rap1b, Bach2, Cdk5r1, Eif2a, Zfp995, Krtap5-4,
Rab29, Spata31d1a, Ube2e2, Champ1, Scgb1a1, Acsl4, Akr1b1, Bicd2, Zscan25, Phxr4, Tmem64, Lekr1, Ccdc125, Tomm20, Tnks2, Pomgnt1, Septin10, Slc12a2, Boll, Pip5k1a, Cdipt, Decr1, Cnnm3, Large2, Lcmt1,
Dctn1, Znrf2, Hmcn1, Fam114a2, Zfp354a, Gimap1, Surf2, Plekhm3, Ccdc22, Mcm3, Sirpa, Zfp938, Sfxn2, Arl11, 6430548M08Rik, H1f2, Uxs1, Atxn1l, Nup43, Gm5941, Optn, Aldob, Stx12, Hnrnpa1, Dap3,
Ptpn18, Fam107b, Cd37, Slc2a9, Spred2, Zbtb11, Sos2, Ptpn7, Zfp568, Maco1, Mypop, Ypel3, Mtnd4, Gfod1, Plin5, Ints13, Frrs1, Tmem74, Ankzf1, Ttpa, Lpar2, Abhd13, Zfp521, Ppp6r1, Spata33,
Nat10, Wdr55, Pms2, Rpl22l1, Zfp65, Wfdc18, Slfn4, Col4a2, Map3k12, Dbh, Pls1, Lrrc23, Rad52, Ino80e, Vps26a, Gabarapl2, Elk4, Git2, Rfk, Ctsl, Srrm3, Llgl1, Ctla4, Bud23, Rpl5,
Gpd2, Osgep, Zfp426, Ctnnb1, Chst12, Dclre1b, Adipor2, Ptpn11, Mllt6, Kif5b, Cdyl2, Ccn4, Lrrn4cl, Matcap1, Nxn, Rmdn1, Npm1, Tgfbr3, Slc35c1, Arsi, Ppp6r3, Cd81, Uqcrfs1, Dhrs7b, Zfp110,
Prpf38b, Hgf, Vipas39, Csf2rb2, Bptf, Lix1, Cers2, Shcbp1, Fiz1, Atad5, Nsmce2, Gsn, Mcu, Tnfrsf8, Itprid1, Ddah2, Sqle, Tex101, Faap20, Clk1, Dvl2, Adamts6, Carmil3, Tmem245, Rcsd1,
Washc3, Akap11, Lama5, Ino80d, Tomt, Wdr38, Cnot1, Dipk2a, Cdkn2a, Eif4h, Mapk11, Gtpbp3, Ambp, Prkag1, Wfs1, Dgcr2, Tbc1d15, Rras, Mpv17l2, Lpcat2, Adarb2, Terf2ip, Uqcrb, Cxcl16, Fgf15,
Ola1, Mrpl32, Rgs17, Spp1, Sbk3, Apoc1, Triqk, Alox5ap, Oaf, B3gat3, Mis12, 9130230L23Rik, Rpl22, Ech1, Prkar1b, Srek1ip1, Otulin, Ifit3, Ncln, Vmp1, Ttc39d, Sec11c, Bcdin3d, Exd1, Dnai4,
Apba3, Ak8, Atp6v0e, Nsun7, Hmgn2, Ppp1r3d, Yy1, Syngr1, Exoc2, Hoxd8, Asb4, Rpp25, Nosip, Pfkl, Foxred2, Rere, Tmem63b, Celf5, Fdxacb1, Kazald1, Myo1h, Ncapd2, Olfml1, Zbtb21, Nrip1,
Pacrg, Tsc22d2, Zdhhc6, Cep85l, Litafd, Mmadhc, Tenm4, Apbb3, Cep70, Sfrp4, Tsen34, Dnajb8, Mcemp1, Iah1, Vwa3a, Cpt1c, Neurog3, Ypel1, Zfp157, Lmbrd1, Ren1, Pik3r4, Rrbp1, Abcd2, Hvcn1,
Itga6, Stimate, Htra2, Znhit6, Paf1, Gnb3, Tysnd1, Mrpl4, Cdc42ep4, Lrrc74b, Romo1, Setx, Heatr6, Cmpk1, Pdgfrb, Srd5a1, Rgl2, Ube2h, Paqr9, Ctns, Set, Enah, Ppp1r12c, Zfp963, Ces1e,
Folr1, Cep68, Il1r1, Neu2, Hacd2, Whr1, Dynll2, Crls1, Tsr2, Ttk, Trappc10, Zbtb38, Smyd2, Rab10, Irgm1, Dis3l, Map3k14, Tbc1d8b, Ptpn22, Alkbh6, Endod1, Myo19, Dock9, Specc1, Uqcc5,
Il12b, Limk2, Rnf212, Padi6, Prag1, Nagk, Gnpda1, Fbxo30, Fance, Clec4n, Sh3kbp1, Gm5447, Pcdhgc4, Nab1, H3c1, Tnni1, Pcdhgc5, Grsf1, Kcnj10, Dusp5, Tdrkh, Atp5f1a, Eif3k, Zfp932, Ext2,
Rnf150, Ncoa5, Magea9, Sp6, Rnf139, Brd9, Naip5, Pisd, Zfp1003, Triobp, Slc52a3, Foxj3, Tmem123, Arpp19, Fam20c, Bbs9, Chst3, Rbmxl1, Plpbp, Polr1d, Btbd3, Cntrob, Sccpdh, Gspt2, Tfeb,
Mtch2, Cuta, Stard13, Odad3, Rpl7a, Selenom, Tns1, Zfyve27, Pfn4, Cryba2, Cib1, Gckr, Trim37, Nr4a2, Intu, Ifi30, Csnk2a2, Nup50, Ina, Rcc1l, Dip2a, Hsd17b4, Cirbp, 1700020L13Rik, Gprc5a,
Polr3b, Dynlt3, Thra, Mdh2, Foxo3, Hcls1, Wtap, Kctd20, Fbxo47, Inpp5a, Rps19bp1, Btbd1, Hras, Cox6b2, Dpep2, Fxr2, Lrrc56, Phip, Gaa, Apbb1, Net1, Ppil1, Nxpe5, Rasgef1a, Ube2t,
Mrc1, Zdhhc20, Uba52, Efna3, Psmb8, Papola, Sgk3, Ywhae, Col28a1, Sag, Nicn1, Arhgap40, Tanc2, Hoxa5, Rbm15, Tpr, Tm7sf2, Arhgef2, Klf10, Ppt1, Tal1, Kyat3, Nherf2, Mak16, Gstm4,
Slc25a19, Pbld1, Trp53bp2, Rab27b, Lrrd1, Pds5a, Rbbp8, Gprasp1, Rpusd3, Mpeg1, Cacna1a, Tbc1d12, Slc25a1, Iars1, Gpr31, Zcchc24, Rhot2, Amacr, Ddx52, Apoo, Klf7, C1qa, Pi4kb, Tnip2, Zfp180,
Crot, Atl3, Mbd2, Snx15, Eml1, Eif4enif1, Ndufs6, 1700003F12Rik, Pf4, Nyap1, Gla, Rnh1, Cep85, Polr2j, Orai2, Ccdc63, Fkbp1b, Ahdc1, Slirp, Dnmt3b, N4bp2, Rims1, Tmem185b, Cyp39a1, Bag5,
Slc25a30, Adamtsl4, Golim4, Shisal2b, Diras2, Mettl18, Tlr4, Hspa9, Lmo4, Mrrf, Rabep1, Selenot, Nrg1, H2-M5, Zfp768, Mcm7, Sh3rf3, Dynlt1, Tnfrsf10b, Leprotl1, Itga3, Thbd, Klf3, Capn7, Trp53bp1,
Ddx10, Snrpg, Nppa, Kcnab2, Prkca, Mroh8, Phf20l1, Rabl3, Rsl1, Cnot3, Bnc2, Sh3rf2, Nudcd3, Zfp82, B3glct, Shbg, Polr2a, Med16, Ap5b1, Arhgap33, Gosr2, Fam76b, Kiss1r, Zfp687, Tlnrd1,
Ighv2-7, Tarbp2, Taf1d, C1qtnf2, Sparcl1, Pik3c2a, Ap1b1, Dtx1, Gm44503, Lrrc28, Srr, Atp8b1, 1700113H08Rik, Lmntd1, Ufsp1, Gm10912, Tssk6, LTO1, Dock7, Hivep1, Phka2, Spaca6, Higd2a, Crygs, Tbcc,
Tal2, Rps2, Rcbtb2, Cd1d1, Dus1l, 1810010H24Rik, N4bp1, Ptger2, Arpc5, Fbxo3, Kiaa0895, Ube3d, Ccdc13, Calml4, Rtcb, Pgm3, Zfp763, Cd200r3, Hsd17b11, Snrk, Tasp1, Tmem132b, Rbm6, Dip2c, Ipmk,
Or5a3, Tet1, Trim30d, Lnx2, Tbc1d25, Zmat4, Cdon, AU040320, Znhit2, Rbl1, Zbtb42, Gtpbp2, Tox2, Gpr137b, Gnaq, Cog8, Lrrc47, Slc30a1, Gm266, Lrsam1, Akr1cl, Zfp758, Ercc2, Zfp956, Gstm3,
Gpr150, Btbd16, Acta2, Adck2, Anapc13, Fam135a, Crabp2, Lysmd2, Vwa7, Lmcd1, Nap1l3, Imp3, Alkal1, Cebpb, Ppp1r15b, Kctd16, Snw1, Hilpda, Gde1, Kalrn, Pms1, B3gnt5, Cdc26, Runx2, Bckdk,
Pkm, Mepce, Ftdc1, Nt5c, Ckap2, Pfdn4, Gcnt4, Guca2a, Abl2, Cdh2, Atxn7, Gclc, Cmtr1, Ntrk1, Zfp933, Rplp2, Phka1, Nudt2, Fbxl14, Jhy, Gfpt2, Kctd11, Epm2aip1, Sptlc2, Parp2,
Cdc27, Mapk1ip1l, Zc3h12d, Serpinb2, Or13a20, Ncam1, Ehhadh, Ift172, Fut4, Ube2r2, Scd1, Tff2, Cd300c2, Serpina3c, Tmed7, Ltbp1, Coro7, Elf5, Ttc19, Pstk, Nsun6, Palm3, Nol9, Tmem208, Septin4,
Krt14, Mef2a, Ints8, Tsfm, Ccndbp1, Rpa3, Sdf2, Actg1, Rbks, Rps26, Trim30a, Kremen1, Mboat2, Gm14305, Bcan, Tbc1d2b, Rnf5, Samd1, Dhx9, Rgs9, 6820408C15Rik, Mid1ip1, Hs1bp3, Elof1, Rab35,
Ca5b, Cdkn2d, Cntrl, Pla2g10, Kash5, Smim5, Artn, Cilp2, Tango6, Ache, Rabif, Pdzd8, Ergic2, Gprc5c, Ggn, Gm3604, Oga, Slc35b1, Dlg4, Zfr2, Sap30, Dus2, Dnajc3, Zfp707, Fndc7,
Pkdcc, Cyb5r2, Napepld, Samm50, Exosc3, Zim1, Vac14, Zmpste24, Ahrr, Morc3, H2bc18, Emd, Plcd1, Abca17, Bub1, Tle1, Tex9, Tars1, Map4k1, Dapp1, Rapgef1, Haus4, Arl14, Plagl2, 4930503B20Rik,
Gm15446, Dolk, Epn3, Pfpl, Yeats4, Gem, Trappc1, Shroom1, Rnf19b, Tmem18, Aste1, Mrm2, Edf1, Dtwd2, Dgka, Tnfaip8l2, Tsr3, Wasl, Zfp808, Ndufs3, Timp3, Enpp2, Zfp9, Gm43720, Tulp3,
Lpl, Mia2, Cpa2, Slc9a4, Edc4, Ints7, Ift70b, Ppm1e, Zfp1008, Baz1b, Mpzl3, Msantd2, Ecpas, Folr2, Pi16, Zmynd11, Pde5a, Naa25, Twf1, Wdr11, Inpp4b, Nkapl, S100a3, Wdr77, Mmut,
Irf5, Zcwpw1, Malt1, Epn1, Gfod2, Ogfr, Nkain3, Ampd3, Yipf1, Pkn1, Lrrc9, Sack1d, Rps4x, Ap1m1, Rai14, Nectin4, Stk3, Slc25a40, Trmt10b, Ascc3, Bet1, Braf, Man2b1, Cpne2, Paip2b,
Wnt9a, Dync2h1, Ormdl3, Afg1l, Cant1, Hey2, Ubr7, Stag3, Gm10392, Mon1b, Klhdc4, Ubl7, Med4, Por, Hspb1, Mfge8, H2-Q10, Dzip3, Atp11b, Srsf7, Akr1a1, Ccm2, Terf1, Toe1, Ldlr,
Fchsd1, Hdac6, Fndc10, Pitrm1, Slc38a8, Bnip3, Gm20458, Xrcc1, Mcm4, Clk4, Zbtb8b, Tmem156, Ptges, Pth2r, Rock1, Grina, Tubg1, Hnrnpdl, Pak1ip1, Nuak2, Rab40b, Fam187a, Itga9, Gtf2b, Ube2v2,
Aldh7a1, Slc35d2, Angpt1, Nfkbiz, Zkscan8, Atpaf1, Cnot11, Foxj2, Zfp51, Afdn, Maff, Slc7a5, Ctps2, Sp2, Ppip5k2, Cep295, Plau, Dnm2, Chordc1, Zfp385c, Ttl, Gna12, Ccdc62, Gmpr, Fchsd2,
Mefv, Zbtb5, Lrrc66, Zfp346, Ccnd3, Sra1, Bmyc, Zkscan5, Flot1, Otos, Tbc1d24, Atp6v1d, Rock2, Tmem273, Naa50, Nmd3, Cep192, Anp32b, Bnip2, Natd1, Sdr42e1, Bak1, Oas2, Cog5, Slx9,
Kbtbd7, Tyrobp, Dgcr6, Vma22, Bub1b, Tcf24, Madcam1, Best1, Isy1, Spidr, 2410002F23Rik, Agap3, Arl10, Slc68a1, Rps14, Sacm1l, Ccdc91, Neu3, Fcgr2b, Hdlbp, Meak7, Klhl17, Lman2, Mcm6, Sdcbp2,
Etv6, Pira13, Rbm11, Nrn1l, Phf19, Zfand6, Slc16a3, Socs2, Stxbp3, Pdcd10, Usp47, Cnot7, Kdm5b, Mmp23, Snx25, Actr1b, Pa2g4, Nfx1, Gnb1, Gnpat, Csmd2, Tsen54, Ccl17, Zfp770, Nudcd2,
Tll2, Hspa8, Lrp4, Inpp5b, Nol10, Gchfr, R3hcc1l, Rcor2, Neil1, Eprs1, Tor4a, Myl9, Lgals3bp, Med28, Reep3, Grhl1, Mios, Sox5, Glrx3, Rpf1, Tceanc2, Prkacb, Stc2, Adgrd1, Col5a1,
Rmc1, Irak2, Uros, Pxk, Zfp35, Abitram, Gamt, Pogk, Zfp111, Erh, Tnfrsf21, Tbc1d14, Cep20, Kcnq2, Rbm38, Rad51c, Or1ak2, Mcm2, Palm, Agpat2, Dym, Tapbpl, Gm17087, Ctxn2, Agt,
Ap1g2, Epha5, Fig4, Eps8l2, Rasa2, Ttc9c, Cdc42ep3, Pi4k2b, Peg3, Cd2ap, Trappc3, Zfyve21, Eps15l1, Epha2, Dph2, Csnk2a1, Aoah, Etv4, Gkap1, Polr3e, Kcnk5, Capn10, Lsg1, A630095N17Rik, Ints4,
Rtf2, Eid2b, Ap4b1, Nefl, Rad9a, Gnl3, Zfp672, Cysltr1, Acvr1, Nlgn2, Ciart, Gin1, Scg3, Cacna2d2, Cwc27, Mtrf1, Kat6b, Kif11, 6030452D12Rik, Plac1, Amotl2, Susd3, Il17ra, Map3k6, Dnm1
